microRNA set: mir-3648
Organism: Homo sapiens
Source: miEAA, miRBase Family precursor

microRNAs (2):
hsa-mir-3648-1 hsa-mir-3648-2
